Gene list: miR-targeted genes in squamous cell - TarBase(Homo sapiens)
Species: Homo sapiens
Database: Harmonizome dataset WikiPathways Pathways 2014
Set type: pathway

Genes (171):
ACAA2, ADAR, ADIPOR2, AKAP8, ANP32B, ANPEP, ANXA2, AP2A1, AP3D1, ARCN1, ARF4, ARFIP1, ATP2A2, ATP6V0E1, ATP6V1C1, ATP6V1F, ATRX, AXL, BET1, CBFB, CHMP2A, CIAO2A, COMMD9, CPNE8, CSDE1,
CTDSP1, CUL4B, DHX40, DHX57, DNAJB1, E2F3, ELOVL5, FBXW11, FGF2, FMNL2, FNDC3A, FNDC3B, GALNT1, GALNT7, GAS2L1, GATC, GFPT1, GNAI2, GOLGA7, GYS1, HES1, HMGA1, HMOX1, HNRNPM, HOXA10-AS,
HOXA7, HOXA9, HSD17B12, IDH1, LAMC1, LAMTOR5, LOC100506248, LOC728026, LUZP6, MAGT1, MAP3K8, MET, MIR1-1, MIR1-2, MIR103A1, MIR103B1, MIR124-1, MIR124-2, MIR124-3, MIR1244-1, MIR1244-2, MIR1244-3, MIR126, MIR133A1, MIR133A2,
MIR133B, MIR155, MIR16-1, MIR16-2, MIR196A1, MIR196A2, MIR196B, MIR199A1, MIR199A2, MIR20A, MIR21, MIR23A, MIR23B, MIR26A1, MIR26A2, MIR29C, MIR30A, MIR30B, MIR30C1, MIR30C2, MIR30D, MIR30E, MIR34A, MIR370, MIR375,
MIR4680, MIRLET7A1, MIRLET7A2, MIRLET7A3, MIRLET7B, MOV10, MPZL1, MRC2, MRPS33, MTPN, NEDD4, NF2, NRP1, NUCLEOLIN, P4HA2, PDCD4, PDLIM7, PEDS1-UBE2V1, PICALM, PKM, PNP, PODXL, POGLUT3, POLD2, POLR2C,
POM121C, PPP1R7, PRPF40A, PTMA, PWP1, PXDN, RAB34, RAI14, RARS1, RHEB, RTN4, SDCBP, SEC23A, SH3BGRL3, SH3BP4, SIGMAR1, SLC12A2, SLC38A1, SLC38A2, SLC4A10, SMAD1, SPCS3, SPTLC1, SRPRB, SRSF9,
SYNE2, TBCA, TGFBR2, THBS1, TMED10, TMED2, TMED7, TMED7-TICAM2, TMEM43, TMEM59, TNFRSF10B, TPM1, TPM3, TRAM1, TUBA1A, TXNRD1, UBE2J1, UBE2V1, VCAM1, VEZT, YWHAQ
